# Fosl1 (fos-like antigen 1)

Organism: Mus musculus
Source: DoRothEA
Confidence scale: A (highest, curated) to E (lowest, predicted from motifs or co-expression)

Confidence A, negative mode of regulation (1):
Itgb3

Confidence A, positive mode of regulation (9):
- Clu (clusterin)
- Eln (elastin)
- Gclc (glutamate-cysteine ligase, catalytic subunit)
- Il6 (interleukin 6)
- Mmp1a (matrix metallopeptidase 1a (interstitial collagenase))
- Mmp1b (matrix metallopeptidase 1b (interstitial collagenase))
- Mmp9 (matrix metallopeptidase 9)
- Nqo1 (NAD(P)H dehydrogenase, quinone 1)
- Plaur (plasminogen activator, urokinase receptor)
